# chorio-allantoic fusion

Organism: Sus scrofa
Source: Gene Ontology annotations
Aspect: biological process
Evidence codes: IEA electronic annotation

The cell-cell adhesion process in which the cells of the chorion fuse to the cells of the allantois.

Genes annotated directly (1):
- BMP7 (bone morphogenetic protein 7): involved in, IEA

Identifier: GO:0060710
Parent terms: is a cell-cell adhesion; part of labyrinthine layer morphogenesis
